Gene set: Brain Test 200308
Species: Homo sapiens
Database: Enrichr library Enrichr Users Contributed Lists 2020
Set type: gene lists contributed by users
Resource: https://maayanlab.cloud/Enrichr

Genes (981):
NOP56, EHD2, SH3GLB1, POLR1A, MGAM, YIF1A, ATP5PF, CBLL2, HSPD1, FZD1, MARCKSL1, ANXA1, PFN1, TPD52, SART3, SLIT2, LYSMD2, AMOT, VDAC2, GLUD1, CKAP5, CRABP2, PAIP1, HSDL2, CTNNB1,
SSBP1, H4C11, DCLRE1B, MEAK7, PPP1R2B, CSRP2, MAPK1IP1L, CANX, FAM174C, JAG1, LRRN4CL, PAXX, ARMCX5-GPRASP2, IGFBP5, THUMPD1, PSMB6, DDX5, TMA16, LRPAP1, COL1A2, RANBP2, TP53RK, HYOU1, G3BP1, NOP2,
EIF5B, EIF4B, KIF5B, GTF2F1, RPS13, EIF1AY, ATP6V1G1, STIM1, XPO1, CCT4, ENPP4, NUCKS1, ENSA, UBL5, TUBB, CYCS, SLC20A2, RPL3, PALM, PPIL1, LAMP1, NPM1, PCNP, HMGB1, VIM,
PML, KRT17, RPSA, PABPC1, TMSB4X, ST13P4, MYH10, EEF1A1, ZMAT2, TSLIG3A, PBDC1, COL6A1, IRF3, LSM3, FABP5P3, ATF1, RPS19, TFRC, SYNCRIP, CNN3, ZYX, UBE2L5, ARFIP1, APPL1, SNAP23,
PSMB4, MAP1B, PKP2, PRPF3, RPRD2, EIF5A, PRRC2C, ANXA3, KCTD12, FHL1, WDR70, DDX39A, MTPN, SUN2, NSUN2, PHACTR2, HDGF, PLD3, QKI, SF1, PHF8, PGLS, SRBD1, LPP, SPEN,
SCAMP3, NFYA, ANKS1A, SFRP2, SLC3A2, KGD4, CCT8, RPL23A, ALYREF, RBM12, FOXC2, LSM5, EML3, SPART, PLEKHA6, ARL1, ENPP1, THRAP3, ANP32A, ECHS1, SCYL3, NAGLU, TRAM1, ATG2B, GLB1,
BASP1, ACTA1, FN1, TMA7, TCEAL5, RELL1, ZC3HAV1, SETSIP, MNDA, DBF4, L1CAM, CHTF8, PSMC4, HNRNPA2B1, ZSCAN18, YIF1B, PDCD5, TOP2B, EPB41L5, CBX5, FAM50B, HNRNPA0, EML4, ZFP36L2, DNAJC5,
SNW1, UQCRB, DNAJC9, NDUFB1, VSIR, DBI, RPS10, FKBP1C, PPP5C, PXN, DCXR, CLIC1, FABP5, H4C13, SART1, SSRP1, CSDE1, CSRP1, EEFSEC, TMOD3, SNX11, VAMP3, RPS25, COL4A2, HMGN5,
RPS21, HMGB2, ISLR, HABP4, SPATS2L, ACTB, ADAM21, MCFD2, CALM1, UNG, STAU2, HCLS1, COPRS, ARL6IP5, SPARC, HSPA5, GLRX5, TFAM, PDAP1, PRDX6, FUBP1, RAB12, SH3PXD2A, MRC2, CCDC8,
VAMP8, RCN1, GPRASP2, S100A4, ACTN4, ENO2, UQCRC1, CISD1, CTIF, SND1, HSP90AA4P, FBXO7, NME1, FKBP4, H1-4, MIF, KPNA6, DPP7, FCGRT, APOC2, SERPINF1, METTL14, SLC12A2, STRN3, PSME2,
ARFGAP2, SARS1, SRR, PSMC2, EIF4G3, AATF, TSPYL3, CCDC9, HNRNPH1, MAP2K2, DBN1, PFDN4, APOA1, RDH13, SF3A2, CR1, MAP2, POLR2A, CR1L, UBA52, FGB, UBA1, MYL6, PYHIN1, FRS2,
HLA-DRA, PIP5K1C, PPP6R2, HEXA, HUWE1, LST1, PTPN1, POLB, ARCN1, H1-1, TMSB10, NONO, NOSIP, COX5A, ZCCHC24, SERPINH1, PPIB, TAOK3, RANBP1, ATP5PO, HSP90AA1, P4HB, SNX2, FKBP15, MFAP1,
KIAA1210, DYNC1H1, TMEM237, CNOT12, FAM107B, VTN, SMC3, WASH4P, CFL1, RPS6, KRR1, NOTCH2, AK1, NELFE, NUCB2, ANXA5, CNPY2, H4C14, EPRS1, ATP1A1, NUDT14, PAK1, RPS27L, ARPC1B, NMT1,
PARD3B, RNASEK, PRPF8, AFG3L2, CTSH, IARS1, H1-0, GARS1, SEC62, RPS7, CDV3, NDUFA7, COX5B, TM9SF4, HNRNPM, ARRDC1, DIP2A, GPD2, TUBB4B, FLOT2, HMGN1, RTRAF, PDLIM1, TF, RPL4,
ANTXR1, SMC1A, ARHGAP31, CTSB, TUBB6, ALDOA, WASH3P, BOD1, CDC42BPB, EYA3, PRR27, DIAPH2, GLUD2, SUMO3, SELENOH, RPL22, MAGED2, SRP9, DIP2B, METAP2, CRIP2, NAPEPLD, RTCB, HEXB, RPSA2,
MAPRE1, EIF5AL1, NIBAN1, PARK7, RHOA, ZC3H4, TRIP11, BOD1L2, MAVS, TPM3, NUCLEOLIN, EIF3J, SNIP1, CTDSPL2, NARS1, TPT1P8, RHBDD2, PPP1R2, ESAM, PSMC1, CALM2, MAK16, PPIA, ARHGAP1, CCS,
PGRMC1, NLGN3, STK26, DAP, WASHC2A, ORC2, DNAJC8, ALDOC, LASP1, HMGN2, MPLKIP, HSPA4, DCP1A, FKBP2, TRIM68, VCAN, CTSZ, SLC47A2, HNRNPUL2, HRG, ME1, PTPN13, H4C15, DNAJB1, FOXC1,
MAN2B2, OCIAD1, ARF3, VPS13C, CPNE1, BANF1, CNOT3, SLC39A14, HBA1, ABCB1, EIF1AX, AHCYL1, HNRNPD, PSMB10, EFEMP1, LRRC47, TDRP, SYAP1, TRIR, KRT10, CDC42EP4, ST13P5, RPS5, SLAIN2, STX7,
JCAD, HDAC7, DNAJB6, XRCC1, SLC25A24, RTN4, RPS6KA3, RPS28, LSM14B, MYO1B, TCEA1, GBF1, DDAH2, CPNE3, ELP3, LRRIQ1, CD4, TMEM263, RPS14, NIBAN2, HBD, ARHGAP17, CBX1, KARS1, NFKBIA,
TRIM28, SET, NANS, LSM14A, CLASP2, SELENOM, SORT1, SH3BGRL3, PPP1R2P1, RPL38, IREB2, CD99L2, MARCKS, CLNS1A, LGALS3, USP47, RPL10A, NAA15, CCDC50, FNTA, ATL3, VCP, ZSCAN25, PRPF31, CPQ,
MECP2, ACSL1, CCT5, TAF3, COX6A1, APOA2, TMA7B, THYN1, HNRNPF, ACYP1, FEN1, TENM2, DCN, RPL9, ATP5MF, CDC42EP2, COL6A3, H4C16, PODXL, DEPDC1, ATP5F1B, PYGB, CTSV, JUP, LIMD2,
TMEM100, HPX, PSD4, HNRNPH3, ST13, H4C6, MAX, HSPH1, TMPO, ANKHD1, SNRNP27, EFNB1, FAM219A, KRT1, PLCD3, CALR, RPL18, CADM1, SRSF2, RPLP2, SRSF4, EIF3G, POLE3, TNNC1, HINT3,
TLN1, ADNP, HDGFL2, AHSG, PIN1, SF3B2, PSMF1, KRT7, SNX27, DOCK1, ATXN1L, H1-3, WWTR1, POLL, B4GALT1, NAV1, ATP5F1E, RNF214, GOLGA2, HNRNPU, TCF25, SUPT16H, ACP2, LZIC, FAM110B,
ARPIN, EIF3D, NAP1L4, KRT18, RPL26, APOC3, CHAMP1, PTGR1, PTRHD1, CALM3, ABL1, NUFIP2, RASGRP2, DNHD1, PRKCA, CCT7, TPR, RAB34, CISD3, NUP155, NUDCD3, PPP2R1B, GCSH, CCNT1, EEF1G,
TAGLN2, CTNNA1, AHSA1, IRF9, RPL36, WASH6P, DOK1, KNG1, EEF1A1P5, MARVELD1, SH3GL1, EIF3C, GPX1, H4C8, HNRNPH2, PHGDH, KPNA4, CD7, AK4P3, HSPA1A, LGMN, ZNF326, DERPC, IPO5, PLEK,
EIF5, THNSL2, RPL14, COL6A2, EEF1A2, PRKCSH, MDH2, COX4I1, PPP1R12A, WARS1, NACC1, GABPA, NUP153, DHX9, RPL26L1, LIMA1, SLC9B2, NDUFS4, SLC16A2, CHTOP, TSPYL4, RPS16, ZNF512, RBM3, EZR,
LGALS1, SRRM2, FAM234A, CCDC40, RASIP1, PGK1, POLDIP3, TPT1, MRPS27, ANKRD13A, HMOX2, TPP1, PRKAA1, CBLL1, PDCD11, SEC63, FOXO1, DYNC1LI2, IFITM3, SSB, CUL1, ARPC2, STIP1, TKT, PGRMC2,
SLC16A1, SEC61B, CALU, MTDH, STAT6, ARID1B, STAU1, ADAM9, SH3PXD2B, PPP1R9B, PKM, MLLT6, MTMR12, NDRG3, IRS4, H4C3, BORCS6, GRIPAP1, RPLP0P6, TJP2, PSME3IP1, NHSL2, H1-2, SEC31A, KHDRBS1,
TRIM25, PABPC3, SCRIB, MXRA8, RPL7A, NIPBL, LDHB, UBE2L3, VAT1, TRIQK, LSP1, PRDX2, USF2, FCHSD2, MAP1S, PKP4, YY1, TPD52L2, RPL19, TCP1, RRP1B, ATOX1, LAMTOR5, UBXN7, RPS4X,
EWSR1, OLFML1, HADHA, SRP14, RPS23, SNX1, HBB, ATP5F1EP2, LRP12, NECAP2, NPY5R, PLPBP, ARHGAP21, DDX6, RPL24, NEK9, CSTB, SYNPO2, HNRNPL, DAB2, CTSA, OGA, ANP32CP, TOM1, MICOS13,
VAPB, LMO7, BCO1, GLG1, CRABP1, SLC47A1, HSPE1, PTPN23, DOCK6, ECRG4, S100A10, IL18, LIN7A, NSF, RPL29, ZMYM3, PDIA3, ANKHD1-EIF4EBP3, TOMM34, TECPR2, RSL1D1, SUB1, SCAF1, CAPZA1, SRP72,
MAP3K7, RPLP1, SMG9, CHERP, CRKL, RAB23, APEX1, MYL12B, NHP2, ADRM1, UBXN4, DCUN1D5, FH, PTMS, JPT1, SHFL, HBA2, GTF2B, PIGT, U2AF2, YBX1, A1BG, SAPCD2, TMOD1, DYNC1LI1,
ATG3, PCBP1, CCDC124, PLPP3, RPL7, ZNF512B, PYM1, CLMN, ATP5F1D, SLC26A2, SPTAN1, ACVR2A, BEST1, RPL6, CTBS, CTSL, SNCG, MAT2A, FKBP3, FAM168B, SCAMP2, HSP90AB1, PLEKHO2, COLEC12, ITGA7,
GFM1, TP53I11, HMGB3, KRT8, XRCC5, NDRG1, TRIP4, SVIL, NUCB1, BRI3, CAPNS1, FAF2, RPL11, XRCC6, CGGBP1, EEF2, PLEKHM2, SH3BGRL, FLNA, CORO1C, PBXIP1, PAGR1, MYL12A, MAPT, DDX3X,
INF2, HDGFL3, GALK1, EPB41L3, TOR1AIP1, SPAG9, STIM2, WASHC2C, H4C4, TRA2B, ABCE1, RRS1, CDC5L, SYNJ1, CAVIN2, EIF4G1, RCSD1, PPP2CB, RNASET2, RPS20, TLN2, CDC73, EHD4, PEBP1, GJA1,
HSP90AB3P, IKBKG, WDR1, DDA1, SNRPC, IQGAP1, CYP11A1, GDA, DPP3, MSN, CHMP5, COPB1, ARG1, RPLP0, TMED10, MTHFD1, SNX5, WASH2P, AK4, H4C2, SNX4, H4C9, LMNB1, H1-5, RELN,
TJP1, PRKDC, UBA2, KRT9, GTF2I, TUBA1C, ITIH2, PPT1, CIRBP, RAB11FIP5, ELOA, H4C1, EIF3CL, PEA15, TOM1L1, PFKM, GSTP1, TUFM, RUVBL1, GOLPH3, COL1A1, ICA1L, SEPTIN7, PITHD1, ARHGAP35,
CHMP2A, HSP90B1, LRP1, ANXA2P2, FAM114A1, HSPB1, ATP5ME, EIF3E, APOH, SLC12A6, SH3GLB2, GALC, MVP, POLR1C, HSPA4L, SRRT, HSP90B2P, EFNB2, SLF2, LMNA, PARVA, EIF3A, FUNDC2, RPL8, NBDY,
PURB, SLC25A46, DAG1, H4C12, PDLIM5, STK39, RCN2, CD2AP, PEAR1, ANXA2, CD99, WASHC1, RPL31, FLOT1, CD44, HINT1, TUBA4A, CMA1, PDCD6IP, CCDC43, POR, RPL23, RBM26, AIP, LTBP2,
CAB39L, FKBP1A, CMAS, H4C5, SARNP, IFITM2
